Organism: Mus musculus
Source: miEAA, miRTarBase mature

microRNAs (7):
mmu-miR-297a-5p, mmu-miR-297b-5p, mmu-miR-297c-5p, mmu-miR-3473d, mmu-miR-674-5p, mmu-miR-693-5p, mmu-miR-804

microRNA set: Cpne9
